# dicarboxylic acid transmembrane transporter activity (GO:0005310)

Organism: Caenorhabditis elegans
Source: WormEnrichr library Coexpression Predicted GO Molecular Function 2018
Set type: genes predicted for the term from their co-expression with genes already linked to it

Genes (102):
tpa-1 mef-2 sulp-7 tps-2 saeg-1 hmit-1.3 B0303.11 mrp-1 lin-18 Y32F6A.4 Y47G6A.5 ipgm-1 lgc-50 pde-6 jun-1 pde-4 zipt-2.1 trak-1 pcp-1 kcc-1 cyp-33C7 sma-10 daf-12 ace-2 haf-4
K07E3.4 fut-1 gcp-2.1 camt-1 best-14 tom-1 cpna-1 vha-5 nep-2 abt-2 swt-1 nhx-8 pmt-1 got-1.2 bar-1 R07E3.1 gbb-1 F22E12.1 gpcp-1 dlk-1 pgp-11 R08F11.1 nkb-1 unc-43 unc-13
kin-2 mbl-1 azin-1 slo-2 pdfr-1 prk-1 msi-1 tax-6 itr-1 Y70G10A.3 unc-49 Y92H12A.2 aldo-1 F21D12.3 pgp-10 npr-28 mgl-2 ckr-2 nhx-4 egl-15 tat-2 mca-3 eat-6 ncx-4 pde-1
best-24 abts-3 seb-3 nkb-3 prdh-1 pept-3 fshr-1 gem-1 unc-9 aat-5 cest-26 plc-1 C04E12.4 clp-4 cpz-2 hif-1 klp-4 ccch-1 fbxl-1 kcc-2 trk-1 pgp-3 tps-1 zmp-3 zyx-1
avr-15 Y4C6B.2
